Organism: Nakaseomyces glabratus CBS 138
Source: Gene Ontology annotations
Aspect: cellular component
Evidence codes: IEA electronic annotation

Genes annotated directly (1):
- CAGL0G06754g: located in, IEA

GO term: mating projection septin ring
A septin ring, i.e. a ring-shaped structure composed of septins and septin-associated proteins, located at the neck of a shmoo (mating projection). The septin ring in the neck of a shmoo may act as a barrier to localize mating factors in the shmoo tip.
Identifier: GO:0032175
Parent terms: is a septin ring; part of mating projection
